# ZNF883 (zinc finger protein 883)

Organism: Homo sapiens
Source: ChEA3 tissue library, retina
Content: genes co-expressed with the factor in samples of this tissue

Co-expressed genes (299):
IFT88, ZNF34, NCOA2, SYT1, SVOP, SEC24B, TMEM244, PCDHA11, ARL6, AKAP9, WDR17, ZNF879, PCDHAC2, MREG, ZNF33A, TRBV26OR9-2, CCDC181, PPP1R9A, SESN1, WASF3, B3GAT2, KCNB2, ZNF510, ANKRD33B, DIRAS2,
RD3, RASGRF2, PEX5L, ZNF398, PRKACB, LRIT3, ARFGEF1, GPBP1, NTNG2, TOMM70, ARHGAP42, PROM1, SETDB2, MAP2, VPS36, EPM2A, GDAP1, GRAMD1B, FSD1L, PCARE, PWWP2A, NEK4, CNGA3, SMIM13, IMPG2,
MARCHF1, LRRIQ1, COA5, ARMC8, MAP3K13, DNAJC27, HIPK1, RABL3, PIH1D2, CWF19L2, DENND5B, ARB2A, UNC13B, AHI1, MYO3B, EPB41L2, NCOA1, RUFY3, PPFIA2, CDHR1, MYNN, SYT9, FAM234B, RP11-4K3__A.3, AP3M2,
TPD52, CILK1, TRIM23, GKAP1, MTFR1, CDC40, MAP7, CNOT7, CTBP2, RORA, KAT2B, PTPN13, EPB41L5, KBTBD3, DOP1A, CADM1, UBL3, CADM2, ATP6V1B2, ZFAND4, GIN1, ANKRD17, RNF170, AGAP1, PLCXD2,
MAK, SLC35E1P1, PCDHA13, DPF3, UBR3, CFAP418, SETD2, NECAP1, PPM1A, COX20, SGIP1, XPO4, ADCY1, FZD3, FAM76A, CCSAP, SPAG8, ZBTB34, RP11-213G2.3, ZDBF2, JAK2, TOGARAM1, ASB8, SPATA6, CLCN3,
PDE6C, CACNB2, GLMN, CDK20, ESRRG, PDIK1L, EPB41, FAM8A1, MTMR9, PURB, JMJD1C, FGD4, ACVR2A, ACSL6, PSD, CPE, MAGI3, RP11-327P2.7, ZYG11B, NDFIP1, FSTL5, CEP120, TCERG1L, GPATCH11, XPA,
STAU2, PCDHAC1, CDKL2, ZNF385B, ZNF502, PLPP7, ALMS1, SCAMP1, CC2D2A, MATCAP2, PHYHIPL, SLC35F1, PKIB, FAM218A, SAXO6, KCNIP4, ZNF79, CERKL, SCAF8, ST7L, MTMR7, NKIRAS1, TMEM108, CCDC191, AKAP11,
AGGF1, AMPH, EGFLAM, SNHG33, RP1, TRAK1, AASDH, SSX2IP, RCVRN, BBS7, FRMPD1, FNBP1P1, TULP1, ZRANB1, PLEKHM3, PHC3, ARHGAP5, KIF3A, AMER3, SH3GL2, CFAP210, NXPH1, SNAP91, CASZ1, TSLIG2,
SEPTIN4, GABRR2, ZNF721, LRTM2, DNAJC6, PAIP2B, KLHL8, STX3, VPS37A, CRX, KDM5B, PDZD2, TRIM2, DNAJC12, CH17-472G23.4, TTC3P1, RPS27P25, WI2-1896O14.1, HERPUD2, FAM89A, RAB28, CFAP46, WDR37, BRAF, ZNF654,
BTBD8, KCNH2, RSBN1L, SAMD7, LHFPL3, FBXO16, KCNA3, TTC32, TMED8, CPEB3, NPM2, BBS4, GABRB3, MADD, PELI2, PDE6H, CNST, NAPB, TP53BP2, CACNA2D4, OLFM3, SERF1B, KIF2A, MPP4, GNAT2,
FOXO3, BLTP1, TAFA4, LRRC8B, CPLX4, ASAH2, PAQR9, DNAJC18, ASNSD1, AFTPH, DNM3, EML5, PDC, CCDC177, AMIGO1, ZCCHC10, RSPH4A, RP11-372E1.7, CAMK2D, RALGAPA1P1, RAB18, CAMTA1, RLF, LHFPL4, DHRS7,
HS3ST3B1, ABHD10, ELMOD1, COBL, ICA1L, AC006978.6, RCAN3, SLC25A12, BICRAL, PDE4DIP, TRBV26, PGBD5, ARL13B, PAFAH2, COBLL1, UTP23, STXBP5L, LCA5, PLAAT1, SLC8A1, GPR61, BTRC, FAM185A, EPHA3
